Organism: Homo sapiens
Source: Harmonizome dataset GO Biological Process Annotations 2015
Set type: biological process

Genes (67):
KERA, GPC4, BCAN, FGF2, AGRN, SPACA3, HYAL2, GPC1, IDUA, GLB1, IDS, GPC5, LUM, DCN, GPC3, CHP1, NAGLU, SGSH, NCAN, HPSE2, OMD, FMOD, ARSB, PGLYRP4, CHI3L1,
OGN, GALNS, PGLYRP1, PGLYRP2, STAB2, HSPG2, CEMIP, GUSB, PGLYRP3, CSPG4, HYAL1, LYVE1, GPC6, FUCA1, CHIT1, CHI3L2, HEXB, CTBS, VCAN, PRELP, TGFB1, HYAL3, CHIA, OVGP1, GPC2,
CD44, SDC4, SDC1, LYG2, CSPG5, SLC9A1, BGN, HGSNAT, HPSE, SDC2, SDC3, HMMR, LYG1, HEXA, GNS, HYAL4, CHID1

Gene set: aminoglycan catabolic process
The chemical reactions and pathways resulting in the breakdown of aminoglycans, any polymer containing amino groups that consists of more than about 10 monosaccharide residues joined to each other by glycosidic linkages. (Gene Ontology, GO_0006026)
Link: http://amigo.geneontology.org/amigo/term/GO:0006026
